# amelogenesis imperfecta type 1J

Organism: Rattus norvegicus
Source: Alliance of Genome Resources disease annotations
Evidence codes: IEA electronic annotation

An amelogenesis imperfecta that has material basis in homozygous mutation in the ACPT on chromosome 19q13.

Associated genes (1):
- Acp4 (acid phosphatase 4): implicated via orthology, IEA based on ACP4 (Hsa)

Identifier: DOID:0080953
Synonyms: ACP4-RELATED CONDITION; AI1J; Amelogenesis Imperfecta Type IJ
Parent terms: is a autosomal recessive disease; is a amelogenesis imperfecta
